Disease: hypogonadotropic hypogonadism 11 with or without anosmia
Species: Caenorhabditis elegans
Database: Alliance of Genome Resources disease annotations
Description: A hypogonadotropic hypogonadism that has material basis in homozygous mutation in the TACR3 gene on chromosome 4q24.
Identifier: DOID:0090071
Synonyms: HH11; TACR3-related condition
Parent terms: is a autosomal recessive disease; is a hypogonadotropic hypogonadism; is a Olfaction Disorders
Evidence codes: IEA electronic annotation

Associated genes (2):
- tkr-2 (G-protein coupled receptors family 1 profile domain-containing protein): implicated via orthology, IEA based on TACR3 (Hsa), Tacr3 (Mmu)
- tkr-1 (putative G-protein coupled receptor tkr-1): implicated via orthology, IEA based on TACR3 (Hsa), Tacr3 (Mmu)
